GO term: D-mannose binding
Species: Mus musculus
Database: Gene Ontology annotations
Description: Binding to mannose, a monosaccharide hexose, stereoisomeric with glucose, that occurs naturally only in polymerized forms called mannans.
Identifier: GO:0005537
Parent terms: is a monosaccharide binding
Aspect: molecular function
Evidence codes: IBA biological aspect of ancestor; IDA direct assay; IEA electronic annotation; ISO sequence orthology; ISS sequence or structural similarity

Genes annotated directly (15):
- Cd209c (CD209c antigen): enables, IDA PMID:16682406; IBA; IEA
- Cd209b (CD209b antigen): enables, IDA PMID:16682406; IDA PMID:19770268; IBA; IEA
- Mrc1 (mannose receptor, C type 1): enables, IDA PMID:1421407; IEA
- Mbl2 (mannose-binding lectin (protein C) 2): enables, ISO; IEA
- Cd209d (CD209d antigen): enables, IDA PMID:16682406; IDA PMID:19770268; IBA; IEA
- Cd209a (CD209a antigen): enables, IDA PMID:16569675; IDA PMID:16682406; IBA; IEA
- Colec10 (collectin sub-family member 10): enables, IDA PMID:12450124; IEA
- Clec4g (C-type lectin domain family 4, member g): enables, IEA; ISO
- Cd209f (CD209f antigen): enables, IDA PMID:16682406
- Igf2r (insulin-like growth factor 2 receptor): enables, IDA PMID:2963825; IEA
- Cd209e (CD209e antigen): enables, IDA PMID:16682406; IBA; IEA
- Clec4a2 (C-type lectin domain family 4, member a2): enables, ISS; ISO
- Man2b1 (mannosidase 2, alpha B1): enables, ISO; IEA
- Mbl1 (mannose-binding lectin (protein A) 1): enables, ISS; ISO
- Lman2 (lectin, mannose-binding 2): enables, IBA; IEA; ISO

Genes annotated directly: enables, ISS; IEA; ISO (5):
- Colec11 (collectin sub-family member 11)
- Clec4d (C-type lectin domain family 4, member d)
- Cln5 (ceroid-lipofuscinosis, neuronal 5)
- Clec4n (C-type lectin domain family 4, member n)
- Acr (acrosin prepropeptide)

Genes annotated directly: enables, IBA (6):
Asgr1 Asgr2 Clec10a Lman1 Lman1l Lman2l

Genes annotated directly: enables, ISO (4):
Clec4a3, Manba, Clec4a4, Clec4a1
